maintenance of DNA repeat elements
Gallus gallus, Gene Ontology annotations

Any process involved in sustaining the fidelity and copy number of DNA repeat elements.

Identifier: GO:0043570
Parent terms: is a DNA metabolic process; is a chromosome organization
Aspect: biological process
Evidence codes: IEA electronic annotation

Genes annotated directly: involved in, IEA (4):
AXIN2 TCF7L2 MSH2 MSH3
